Organism: Mus musculus
Source: Enrichr library MGI Mammalian Phenotype Level 4 2024
Set type: genes associated with a phenotype
Resource: http://www.informatics.jax.org/

Genes (9):
Arid5b Gabra1 Hmox1 Lmna Nox3 Sftpc Slc9a1 Syne1 Ube3b

Gene set: Poor Grooming MP:0001443
